phosphoribosylglycinamide formyltransferase activity
Saccharomyces cerevisiae S288C, Gene Ontology annotations

Catalysis of the reaction: 10-formyltetrahydrofolate + N1-(5-phospho-D-ribosyl)glycinamide = tetrahydrofolate + N2-formyl-N1-(5-phospho-D-ribosyl)glycinamide.

Identifier: GO:0004644
Parent terms: is a hydroxymethyl-, formyl- and related transferase activity
Aspect: molecular function
Evidence codes: IBA biological aspect of ancestor; IEA electronic annotation; IGI genetic interaction; IMP mutant phenotype; RCA reviewed computational analysis; TAS traceable author statement

Genes annotated directly (1):
- ADE8 (phosphoribosylglycinamide formyltransferase): enables, IGI with ADE57 PMID:4581491; IGI with ADE6 PMID:4581491; IGI with ADE4 PMID:4581491; IMP PMID:4581491; 7 more
